GO term: Golgi calcium ion transport
Species: Canis lupus familiaris
Database: Gene Ontology annotations
Description: The directed movement of calcium ions (Ca2+) into, out of or within the Golgi apparatus.
Identifier: GO:0032472
Synonyms: Golgi calcium transport
Parent terms: is a calcium ion transport
Aspect: biological process
Evidence codes: IBA biological aspect of ancestor; IEA electronic annotation

Genes annotated directly (1):
- TMEM165 (transmembrane protein 165): involved in, IBA; IEA
